Curated Gene Ontology annotations of one organism
Evidence codes: EXP inferred from experiment; IDA direct assay; IMP mutant phenotype; IPI physical interaction; ISS sequence or structural similarity; TAS traceable author statement

antibiotic catabolic process (biological process, GO:0017001)
- blm (Metallo-beta-lactamase type 2): involved in, IDA PMID:3930467
- P14488 (Metallo-beta-lactamase type 2): involved in, IMP PMID:1904717

sodium ion transmembrane transport (biological process, GO:0035725)
- gerN (Na(+)/H(+)-K(+) antiporter GerN): involved in, IDA PMID:11566988

spore germination (biological process, GO:0009847)
- gerN: involved in, IMP PMID:11133940

symbiont-mediated cytolysis of host cell (biological process, GO:0001897)
- pc-plc (Phospholipase C): involved in, TAS PMID:23748204

symbiont-mediated killing of host cell (biological process, GO:0001907)
- BCE_G9241_pBC218_0027 (Putative ADP-ribosyltransferase Certhrax): involved in, EXP PMID:22992735

GTPase activity (molecular function, GO:0003924)
- tubZ (Tubulin-like protein TubZ): enables, ISS

NAD binding (molecular function, GO:0051287)
- gap1 (Glyceraldehyde-3-phosphate dehydrogenase 1): enables, ISS
- gap2 (Glyceraldehyde-3-phosphate dehydrogenase 2): enables, ISS

acyl-L-homoserine-lactone lactonohydrolase activity (molecular function, GO:0102007)
- Y2-aiiA (N-acyl homoserine lactonase): enables, EXP PMID:16972128

antiporter activity (molecular function, GO:0015297)
- gerN: enables, IDA PMID:11566988

beta-lactamase activity (molecular function, GO:0008800)
- blm: enables, ISS
- P14488: enables, ISS

glutamine synthetase activity (molecular function, GO:0004356)
- glnA (Glutamine synthetase): enables, ISS

glyceraldehyde-3-phosphate dehydrogenase (NAD+) (phosphorylating) activity (molecular function, GO:0004365)
- gap1: enables, ISS
- gap2: enables, ISS

identical protein binding (molecular function, GO:0042802)
- hlyIIR (HTH tetR-type domain-containing protein): enables, IPI with UniProtKB:Q7X506 PMID:17346714

mercury (II) reductase (NADP+) activity (molecular function, GO:0016152)
- merA (Mercuric reductase): enables, ISS

oxidoreductase activity, acting on the CH-OH group of donors, NAD or NADP as acceptor (molecular function, GO:0016616)
- yueD (Benzil reductase ((S)-benzoin forming)): enables, EXP PMID:11745140; enables, EXP PMID:11796169

pyruvate dehydrogenase (acetyl-transferring) activity (molecular function, GO:0004739)
- pdhA (Pyruvate dehydrogenase E1 component subunit alpha): enables, ISS

sodium ion transmembrane transporter activity (molecular function, GO:0015081)
- gerN: enables, IDA PMID:11566988

sodium:proton antiporter activity (molecular function, GO:0015385)
- gerN: enables, IDA PMID:11566988

superoxide dismutase activity (molecular function, GO:0004784)
- P83076 (Superoxide dismutase [Mn/Fe]): enables, ISS

zinc ion binding (molecular function, GO:0008270)
- blm: enables, IDA PMID:26482303; enables, IDA PMID:7588620
- P14488: enables, ISS

cytoplasm (cellular component, GO:0005737)
- yueD: located in, EXP PMID:11796169
- gyrB (DNA gyrase subunit B): located in, ISS
- glnA: located in, ISS

endospore cortex (cellular component, GO:0043595)
- sleL (Cortical fragment-lytic enzyme): located in, EXP PMID:10692353

extracellular region (cellular component, GO:0005576)
- Q45105 (Hemolysin): located in, ISS

host cell plasma membrane (cellular component, GO:0020002)
- Q45105: located in, ISS

membrane (cellular component, GO:0016020)
- gerN: located in, IDA PMID:11566988

Organism: Bacillus cereus
